# habituation

Organism: Macaca mulatta
Source: Gene Ontology annotations
Aspect: biological process
Evidence codes: IEA electronic annotation

A decrease in a behavioral response to a repeated stimulus. This is exemplified by the failure of a person to show a startle response to a loud noise that has been repeatedly presented.

Genes annotated directly (1):
- SHANK1 (SH3 and multiple ankyrin repeat domains 1): involved in, IEA

Identifier: GO:0046959
Parent terms: is a nonassociative learning
